Organism: Homo sapiens
Source: Rat Genome Database disease ontology annotations
Evidence codes: ISS sequence or structural similarity

Genes annotated directly (1):
- CHST6 (carbohydrate sulfotransferase 6): ISS from MouseDO

Further genes annotated to more specific terms (3):
- PROM1 (prominin 1)
- CLEC3B (C-type lectin domain family 3 member B)
- PRDM13 (PR/SET domain 13)

Disease: retinal macular dystrophy
A macular degeneration characterized by non-progression or slow progression and drusen-like deposits in varying degrees.
Identifier: DOID:0070438
Synonyms: MCDR
Parent terms: is a autosomal dominant disease; is a macular degeneration
Child terms with annotated genes: North Carolina macular dystrophy (1); retinal macular dystrophy 4 (1); retinal macular dystrophy 2 (1)
